Gene list: 19643001-Additional-File2
Species: Homo sapiens
Database: Harmonizome dataset GeneSigDB Published Gene Signatures
Study: PMID:19643001
Link: http://genesigdb.org/genesigdb/signaturedetail.jsp?signatureId=19643001-Additional-File2
Set type: PubMedID
Association: gene-PubMedID associations by PubMedID of publication reporting gene signature
Measurement: association by data aggregation

Genes (173):
ACTA1, PGK1, ACSL1, RPL10, RPL18, ATP5PD, ACTB, NDUFAB1, ECH1, CLU, LPL, CRIP2, CD63, RPL7, NME2, SNORA3A, NDUFA3, CSRP3, PINK1, SDHA, COQ9, MYBPC3, PRDX2, PAM, ATP5MF,
ACADM, CS, SH3KBP1, VDAC3, HBB, NDUFB11, DES, SCP2, SLC25A4, TNNC1, NDUFV2, SNORA68, NDUFV1, MYL3, NDUFA13, HSPB6, RPS27, CISD1, CHCHD10, TNNI3, ETFB, ATP5PO, NDUFB5, PSME1, NNT,
GCOM1, CCNG1, ACTG1, UQCRQ, OXCT1, SDHD, ATP5F1D, NDUFS3, VDAC2, PEBP1, NDUFS1, ACAA2, ACADL, RPL23, RPLP0, SDHC, UBE4A, ATP5F1B, ATP5PB, SOD1, ACTN2, UQCRH, COX5B, ATP5F1E, ATP5F1A,
SMPX, HRC, PGAM2, HSP90AB1, SLC25A3, COX7C, PYGM, ITM2B, RPL41, NDRG2, KCNIP2, NDUFB7, COX4I1, VDAC1, SDHB, ALDOA, FHL2, PDE4DIP, MYOM2, HSPE1, ACTC1, IDH3B, HADH, SNORA64, CD74,
NDUFS7, ATP2A2, UBC, UQCRC2, CASQ2, DCN, NDUFC2, ATP5F1C, ATP5ME, NDUFA8, UQCRFS1, CKM, UQCR11, MYOZ2, EIF4A2, GOT2, GPX4, COX6C, MAOA, MDH1, TMSB4X, RPS4X, NDUFA6, NDUFA1, LDHB,
IDH3G, NUDT4, RPS11, UQCRC1, PDHA1, NDUFS6, COX7B, NEDD4, NDUFB3, TPM1, FABP3, CRYAB, COXFA4, RPS6, TNNT2, RPS16, RCAN2, B2M, MYH6, PLN, MYH7, RPL35, MDH2, HSPB7, ANKRD1,
OGDH, MGP, RPS3A, NDUFA7, EEF1A2, MB, PHYH, ACO2, COX8BP, LDHA, CHCHD2, RPL11, NDUFB9, HADHB, DSP, ATP5PF, GJA1, SH3BGR, UBA52, NDUFA12, MPC1, NDUFA9, IDH2
